Organism: Homo sapiens
Source: Harmonizome dataset HMDB Metabolites of Enzymes
Set type: metabolite
Association: protein-metabolite associations by manual literature curation
Measurement: association by literature curation

Genes (34):
- DGAT1 (diacylglycerol O-acyltransferase 1)
- MOGAT2 (monoacylglycerol O-acyltransferase 2)
- LIPE (lipase E, hormone sensitive type)
- MTTP (microsomal triglyceride transfer protein)
- CPT2 (carnitine palmitoyltransferase 2)
- MOGAT3 (monoacylglycerol O-acyltransferase 3)
- APOA1 (apolipoprotein A1)
- PNLIPRP1 (pancreatic lipase related protein 1)
- LPL (lipoprotein lipase)
- PNLIPRP2 (pancreatic lipase related protein 2 (gene/pseudogene))
- PNPLA4 (patatin like domain 4, phospholipase and triacylglycerol lipase)
- CETP (cholesteryl ester transfer protein)
- CD36 (CD36 molecule (CD36 blood group))
- APOA4 (apolipoprotein A4)
- PNLIP (pancreatic lipase)
- LIPG (lipase G, endothelial type)
- APOA5 (apolipoprotein A5)
- DGAT2 (diacylglycerol O-acyltransferase 2)
- APOE (apolipoprotein E)
- PNPLA3 (patatin like domain 3, 1-acylglycerol-3-phosphate O-acyltransferase)
- LIPA (lipase A, lysosomal acid type)
- SLC27A1 (solute carrier family 27 member 1)
- LIPC (lipase C, hepatic type)
- MGLL (monoglyceride lipase)
- CES1 (carboxylesterase 1)
- CPT1A (carnitine palmitoyltransferase 1A)
- P4HB (prolyl 4-hydroxylase subunit beta)
- LIPF (lipase F, gastric type)
- MOGAT1 (monoacylglycerol O-acyltransferase 1)
- APOB (apolipoprotein B)
- CEL (carboxyl ester lipase)
- APOC3 (apolipoprotein C3)
- PLB1 (phospholipase B1)
- CPT1B (carnitine palmitoyltransferase 1B)

Gene list: TG(18:4(6Z,9Z,12Z,15Z)/15:0/22:5(7Z,10Z,13Z,16Z,19Z))
Link: http://www.hmdb.ca/metabolites/HMDB55366
